Organism: Rattus norvegicus
Source: Gene Ontology annotations
Aspect: biological process
Evidence codes: IBA biological aspect of ancestor; IEA electronic annotation; ISO sequence orthology; ISS sequence or structural similarity

Genes annotated directly (8):
- Col6a1 (collagen type VI alpha 1 chain): acts upstream of or within, ISO
- Cav2 (caveolin 2): involved in, IEA; IBA; ISO; ISS PMID:12633858
- Cav3 (caveolin 3): acts upstream of or within, ISO | involved in, IEA; IBA
- Flot1 (flotillin 1): involved in, IEA; ISO
- Pacsin2 (protein kinase C and casein kinase substrate in neurons 2): involved in, IEA; ISS; ISO
- Ilk (integrin-linked kinase): involved in, ISS; ISO
- Iqgap1 (IQ motif containing GTPase activating protein 1): involved in, IEA; ISO
- Cav1 (caveolin 1): acts upstream of or within, ISO | involved in, IEA; IBA; ISO

Shown not to apply (1):
- Emp2 (epithelial membrane protein 2): involved in, ISS; ISO

GO term: caveola assembly
The aggregation, arrangement and bonding together of a set of components to form a caveola. A caveola is a plasma membrane raft that forms a small pit, depression, or invagination that communicates with the outside of a cell and extends inward, indenting the cytoplasm and the cell membrane.
Identifier: GO:0070836
Synonyms: caveola formation
Parent terms: is a plasma membrane raft assembly
